# congenital nervous system abnormality

Organism: Mus musculus
Source: Alliance of Genome Resources disease annotations
Evidence codes: TAS traceable author statement

Associated genes (1):
- Eml1 (echinoderm microtubule associated protein like 1): implicated, TAS (Eml1<heco>) PMID:24859200; TAS (Eml1<heco>) PMID:18562329

Further genes annotated to more specific terms (290):
Aars1, Aars2, Acta1, Acta2, Actb, Actbl2, Actc1, Actg1, Actg2, Adarb1, Ankle2, Arf1, Arfgef2, Arx, Asns, Aspm, Atp1a2, Atr, AU018091, Auts2, B3galnt2, B4gat1, Blm, Bub1, Bub1b,
Cars1, Cask, Ccdc32, Cdk18, Cdk4, Cdk5, Cdk5r1, Cdk5r2, Cdk5rap2, Cdk6, Cdon, Cecr2, Cenatac, Cenpe, Cenpf, Cenpt, Cep135, Cep152, Cep55, Cep57, Cep85l, Chka, Chkb, Cit, Ckap2l,
Cnot1, Col4a1, Col4a2, Copb1, Copb2, Cox7b, Cpap, Cradd, Crnkl1, Crppa, Csnk1a1, Csnk1d, Csnk1e, Ctu2, Cyp26a1, Dag1, Dcx, Dhx37, Diaph1, Diaph2, Diaph3, Dna2, Dnmt3a, Dohh, Donson,
Dph1, Dtymk, Dync1h1, Dync1i2, Efna5, Eftud2, Eif2s3x, Eif2s3y, Eif5a, Ermard, Ermardl1, Ermardl2, Esco2, Etnk1, Etnk2, Exoc7, Exosc1, Fam20c, Fkrp, Fktn, Flna, Flvcr1, Flvcr2, Foxh1, Gemin4,
Gli2, Gmppb, Gon4l, Gon7, Gtf3c3, Hic1, Hmgb3, Ier3ip1, Igf1, Kat6a, Katnb1, Kcna4, Kif11, Kif14, Kif20b, Knl1, Lage3, Lamb1, Large1, Lmnb1, Lmnb2, Lmo4, Macf1, Mad1l1, Mad2l1,
Manf, Map1b, Mapkbp1, Mcph1, Med17, Meis2, Mfsd2a, Mirc1, Mnt, Msmo1, Mtrr, Mycn, Mycs, Nans, Nars1, Ncapd2, Ncapd3, Ncaph, Nde1, Ndel1, Nedd4l, Nhej1, Nos1, Nos2, Nos3,
Nosip, Nsd1, Nsdhl, Nsmce2, Nuak2, Nudc, Nup107, Nup133, Nup37, Ocln, Odf2, Osgep, Pafah1b1, Pcnt, Pdcd6ip, Pgap1, Phc1, Phgdh, Pidd1, Pign, Plaa, Plch1, Plekhg2, Plk4, Pnkp,
Pomgnt1, Pomgnt2, Pomk, Pomt1, Pomt2, Ppil1, Ppp1r15b, Prrx1, Prune1, Psat1, Psmb1, Ptch1, Ptpmt1, Pus7, Rab18, Rab3gap1, Rab3gap2, Rad50, Rbbp8, Reln, Rpgrip1l, Rpl10, Rpl10l, Rrp7a, Rttn,
Rxylt1, Sars1, Sass6, Shh, Six3, Slc1a4, Slc25a19, Slc7a1, Slc7a2, Slc7a3, Slc9a6, Slf2, Smc5, Smpd4, Snapin, Spop, Spopfm2, Spopfm3, Stag2, Stambp, Stil, Tbc1d20, Tcp10a, Tcp10b, Tcp10c,
Tdpoz1, Tdpoz2, Tdpoz3, Tdpoz4, Tdpoz5, Tdpoz6, Tdpoz8, Tdpoz9, Tgif1, Tmtc3, Tmx2, Tprkb, Trappc10, Trappc14, Trim36, Trip13, Trmt10a, Trp53bp2, Trp53rka, Trp53rkb, Trp73, Tti1, Tuba1a, Tuba1b, Tuba1c,
Tuba3a, Tuba3b, Tuba4a, Tuba8, Tubal3, Tubb1, Tubb2a, Tubb2b, Tubb3, Tubb4a, Tubb4b, Tubb5, Tubb6, Tubgcp2, Tubgcp4, Tubgcp6, Ube3b, Vps13a, Vps13b, Vps13c, Wars1, Wdfy3, Wdfy4, Wdr4, Wdr62,
Wdr73, Wdr75, Wdr81, Wls, Xrcc4, Yipf5, Yrdc, Ywhae, Zeb2, Zfp335, Zic1, Zic2, Zic3, Zic4, Zic5

Identifier: DOID:2490
Synonyms: congenital neurologic anomaly
Parent terms: is a physical disorder; is a nervous system disease
Child terms with annotated genes: lissencephaly (59); periventricular nodular heterotopia (8); anencephaly (13); neurodevelopmental disorder with structural brain abnormalities and craniofacial abnormalities (1); progressive microcephaly with simplified gyral pattern and cerebellar hypoplasia (1); subcortical band heterotopia (3); tubulinopathy (9); microcephaly (191); holoprosencephaly (22)
